TBCCD1
Homo sapiens, miEAA, NPInter mature

microRNAs (25):
- hsa-miR-136-3p
- hsa-miR-15a-3p
- hsa-miR-15b-3p
- hsa-miR-16-1-3p
- hsa-miR-1915-3p
- hsa-miR-195-3p
- hsa-miR-199a-3p
- hsa-miR-199b-3p
- hsa-miR-29a-3p
- hsa-miR-29b-2-5p
- hsa-miR-29c-3p
- hsa-miR-3127-5p
- hsa-miR-3180-3p
- hsa-miR-32-3p
- hsa-miR-362-3p
- hsa-miR-373-3p
- hsa-miR-424-3p
- hsa-miR-425-3p
- hsa-miR-497-3p
- hsa-miR-500b-5p
- hsa-miR-501-3p
- hsa-miR-589-3p
- hsa-miR-616-3p
- hsa-miR-643
- hsa-miR-767-3p
